aspartyl-tRNA aminoacylation
Saccharomyces cerevisiae S288C, Gene Ontology annotations

The process of coupling aspartate to aspartyl-tRNA, catalyzed by aspartyl-tRNA synthetase. The aspartyl-tRNA synthetase is a class-II synthetase. The activated amino acid is transferred to the 3'-OH group of an aspartic acid accetping tRNA.

Identifier: GO:0006422
Parent terms: is a tRNA aminoacylation for protein translation
Child terms with annotated genes: mitochondrial aspartyl-tRNA aminoacylation (1)
Aspect: biological process
Evidence codes: IBA biological aspect of ancestor; IDA direct assay; IEA electronic annotation

Genes annotated directly (2):
- DPS1 (aspartate--tRNA ligase DPS1): involved in, IDA PMID:8263943; IEA; IBA
- MSD1 (aspartate--tRNA ligase MSD1): involved in, IBA
